Organism: Homo sapiens
Source: Harmonizome dataset GeneRIF Biological Term Annotations
Set type: biological term
Association: gene-biological term associations from literature-supported statements describing functions of genes
Measurement: association by literature curation

Genes (9):
EPOR, HTR2C, LEP, EPPIN, OXTR, SEMG1, SLC6A4, SLC6A3, HTR1B

Gene list: ejaculation
